Organism: Mus musculus
Source: Gene Ontology annotations
Aspect: molecular function
Evidence codes: IBA biological aspect of ancestor; IEA electronic annotation; IPI physical interaction; ISO sequence orthology; ISS sequence or structural similarity

Genes annotated directly (6):
- Gh: enables, IPI with Ghr (has input Ghr) PMID:10556780; IEA; ISO; IBA
- Jak1 (Janus kinase 1): enables, IPI with UniProtKB:P10912 PMID:10502458; IBA; ISO
- Jak2 (Janus kinase 2): enables, ISS; IBA; ISO; IEA
- Jak3 (Janus kinase 3): enables, IBA
- Socs2 (suppressor of cytokine signaling 2): enables, IPI with Ghr (has input Ghr) PMID:15690087
- Tyk2 (tyrosine kinase 2): enables, IBA; IEA; ISO

GO term: growth hormone receptor binding
Binding to a growth hormone receptor.
Identifier: GO:0005131
Parent terms: is a cytokine receptor binding; is a hormone receptor binding
